Structure: reticulospinal neuron
Species: Danio rerio
Database: Alliance of Genome Resources curated wild-type expression
Description: Neuron with the large soma in the brain with an axon projecting caudally to the spinal cord.
Identifier: ZFA:0005865
Parent terms: is a CNS interneuron
Child terms with annotated genes: MiD2cm (5); MiV1 (1); MiD3cl (1); MiD3cm (6); Mauthner neuron (19)
Aspect: zebrafish anatomy

Genes expressed here (3):
- pgk1 (phosphoglycerate kinase 1): (Segmentation:20-25 somites, RNA in situ) PMID:32338604; (Pharyngula:Prim-5, RNA in situ) PMID:32338604
- ckbb (creatine kinase, brain b): (Segmentation:14-19 somites, RNA in situ) PMID:11731259; (Pharyngula:Prim-5, RNA in situ) PMID:11731259
- dkk3a (dickkopf WNT signaling pathway inhibitor 3a): (Larval:Protruding-mouth, RNA in situ) PMID:21889616

Further genes annotated to more specific terms (25):
mir34a ucn1 trpc3 trpc7b hoxc1a zfyve26 gabra5 csrp1a en1b prkcg txnb kcnab2b nefma cldnk prkcq pappaa trpc5a mafba kcna1a cxcr4b camk2d1 cntn1b pax2a camk2a sema3aa
